Organism: Homo sapiens
Source: ChEA3 tissue library, upper GI
Content: genes co-expressed with the factor in samples of this tissue

Co-expressed genes (300):
CTD-2061E19.1, CDK15, MTND4P32, GNAQP1, RP11-403N16.5, EIF4A2P3, RPL17P20, AC011742.3, SNRPGP14, AC000374.1, CT45A5, CT45A10, RP13-685P2.7, STXBP5L, FAM131B, FAM76A, RP11-369K16.1, CYP2R1, NXF2, RAP1GDS1, NPM1P43, RPL31P49, OOEP, SPMIP8, MT3,
CH17-13I23.1, ENO1P2, RP1-232L22__A.1, RP11-611L7.2, RP11-1036F1.1, NPM1P4, SERPINB6, ECEL1P1, TLE6, RP3-403A15.5, PPM1A, SPDYE7P, WDR13, DERL3, RP11-468N14.11, KCNN1, SPDYE11, SPDYE9, NF1P8, ADGRG7, COLEC10, NXF2B, EXTL1, TAFA2, SUPT20HL1,
ETV2, TRIP4, PFN3, KCNQ3, RWDD4, ZNF92, ZSCAN12, UGP2, AGER, PPM1J, CFAP300, ARB2A, RPL3P1, CCDC43, MOB4, GOLGB1, C9orf43, TBPL2, RPL5P25, F7, PCDHB4, HGF, ATG12, DEPTOR, TMEM102,
CCNJ, AC138517.4, LSG1, LXN, CNOT6, SEPTIN12, MMP11, EVI5, DLX5, RPL18AP8, TRMT6, MOB1B, PPP2R5D, DICER1, PPM1D, LINC02210, MIB1, CATSPERE, TSPAN10, ZBTB6, TPR, NBAS, ST3GAL4, LIX1L, TCTN3,
ZNF484, CEP68, RP11-157L10.1, CPLANE1, PTCD2, TSTD2, SNTB1, MCOLN1, FUT8, RNF38, RGL1, DPPA2, MTND2P16, SCOC, SH3YL1, ATF7IP, SF3B1, DPY19L2P1, RPP25L, LRRC74BNL, NEURL2, CR392000.1, TBL1XR1, ATXN7L3B, NICOL1,
BEND4, CELP, LECT2, EEF1B2P7, CTD-3145H4.1, GIMAP4, CARF, HERC2P9, GRPEL1, GABBR1, RNF216P1, LRRC38, MTND5P10, RP11-48B14.1, MTND4P15, CHN1, WBP4, ZKSCAN5, RIMS1, AC012066.1, USP47, COMTD1, DMRTC1, SPON1, NOTCH2NLA,
LURAP1, SPARC, MGAT4EP, RC3H1, PPP1R21, RP11-629F19.1, ASPDH, TTBK1, PRDM10, KDM5B, VAMP4, RP4-800M22.1, RP11-91I11.1, TOMM22P5, RPS4XP1, ADGRL2, RESF1, NUB1, TOR2A, AC118758.1, ACTG2, RP11-578F21.1, MICU1, MVD, AC092881.1,
MSRB2, CRISPLD1, ANTKMT, AL132640.1, RP1-309K20.6, TOMM20L, CCNB3, SLU7, SWT1, RP11-543E8.2, BORCS6, NBPF13P, CD180, RAB3C, SPATS2, SMARCE1P2, KITLG, ESF1, AMZ2P1, FAT3, RP3-399J4.2, PKHD1, MAP4K3, FRMD4A, MTRF1,
RP11-175P13.3, SLC6A16, BMS1P15, OR1AB1P, PRDM14, OR10AA1P, CCDC81, MTCH2, TUBB4AP1, C11orf52, ZNF706, PTH1R, RP11-767N6.2, SUCLG2, KANSL1, KCNK3, C4orf33, GDAP1L1, ATPSCKMT, SMARCA1, UBA52P8, RUNX1T1, PKDCC, KCTD12, CREB3L1,
FBXL5, ACAT2, CRY1, NUDT15, RPL30P4, RP11-366M4.11, RP11-385D13.1, NDFIP1, RAB20, MTX3, CMTM1, KLHDC10, LDAF1, RP11-288K12.1, RGS7, RPS27P27, KIAA0930, ARL16, GFRA1, HINT2, ZFP69B, CIRBP, TC2N, ADH5, FRAS1,
FREM2, COG6, EGFEM1P, ECH1, PICALM, RIMBP3C, USP19, RP11-256K7.1, FAM174C, PHF3, GAPDHP66, OR7E29P, LNPEP, AC021106.1, ZNF117, SULT1C2, BRAFP1, SLC4A1APP2, C19orf53, SLMAP, PAIP1P1, RP11-467J12.3, NTPCR, SARDH, DCAF6,
ZNF775, RP1-190J20.2, RP1-95L4.4, RP11-58K22.2, DDX17, RPL7AP65, RPL7P50, KCNH2, GPR19, STK38L, RP11-326C3.16, OSCAR, EEF1AKMT2, ARFGEF1, RP11-79P5.10, ARMC8, KRT8P30, COL5A1, NOL4L, HSPB6, VN1R80P, GS1-111G14.1, RP11-89K11.1, CCDC47, ZSWIM5P2

Transcription factor: ZNF24 (zinc finger protein 24)
